Organism: Xenopus tropicalis
Source: Gene Ontology annotations
Aspect: biological process
Evidence codes: IBA biological aspect of ancestor

Genes annotated directly (1):
- aasdh (aminoadipate-semialdehyde dehydrogenase): involved in, IBA

GO term: amino acid activation for nonribosomal peptide biosynthetic process
Activation of an amino acid for incorporation into a peptide by a nonribosomal process.
Identifier: GO:0043041
Parent terms: is a amino acid activation; part of nonribosomal peptide biosynthetic process
